Organism: Homo sapiens
Source: Harmonizome dataset DepMap CRISPR Gene Dependency
Set type: cell line
Association: gene-cell line associations by sensitivity of cell line to gene knockdown
Measurement: relative cell proliferation

Genes (353):
JOSD2, ZC4H2, ZNF766, GLB1L3, SLC8A2, ACP4, ACAD8, ZNF615, VN1R4, MFRP, MYBPC2, CCDC158, PRKCG, GUSB, TTC36, ZNF76, SGTB, C1QC, NAPSA, SPINK4, CALD1, ZNF836, ASPDH, SPIB, AJUBA,
CLRN2, ZSCAN21, JAM3, KDM3A, STH, MGME1, RGL1, C1QTNF5, ADAMTS8, CHMP4A, CD33, KCNC3, ZNF28, CXCR5, VSIG10L, SYT5, ST6GALNAC3, KLK3, BPIFB4, METAP1D, GLYCTK, KLK14, ZNF577, WDR19, LAIR1,
WFS1, LBP, MYO19, PCOLCE, LILRB2, CCDC34, CRHBP, TLE1, TMEM35A, SIGLEC8, UBE2L6, ZNF614, ETV7, GNLY, KLK15, PRRG2, CREBZF, ZNF589, POFUT1, FUT2, NLRP2, NOL4L, DKKL1, TMTC1, SIGLECL1,
PCGF2, SLC8A3, SPATA31A3, ZNF765, STAG3, KCNB2, NLRP12, SULT2B1, GDF5, KCNJ14, ZNF613, RNF5, TMEM79, ZNF649, UQCC5, TMC4, IL24, ELN, SPARCL1, SPACDR, RNF166, AQP2, ZNF600, VCAM1, C5AR2,
OR10V1, NMRK2, PIPOX, PRKAG3, NKX6-3, RETSAT, SIGLEC5, FNDC5, THYN1, CLPSL1, REEP1, THBS3, ZP2, LTB4R2, OPCML, SLC35G6, CMTM5, GABRA5, AAK1, RHNO1, AMIGO1, PRG3, SLC22A15, MPI, DORIP1,
SIAH3, GGA3, CD36, RXYLT1, CCDC9, SLC26A5, PTGIR, RAP1GAP2, DRC12, MYF5, C19orf67, WNT8A, ZNF528, CDK3, KHNYN, TWF2, CNTD1, IL3, HORMAD2, GTF2I, EFCAB5, ZNF677, ARR3, METTL2B, SLC16A5,
RDH13, ERV3-1, LILRB5, C2orf78, ILKAP, GPR45, CAMK1G, TEX35, EFCAB3, LIN7B, GHRH, NAT14, USP19, UNC119, POR, TMEM270, C3orf18, TPM3, BCL2L15, SSTR1, ELAPOR1, ZNF350, DNAAF8, ADAP1, ZW10,
ARHGAP32, NLRP7, LPIN3, HAX1, DUOXA1, CD5, ZNF3, MYO7B, REC8, FABP1, M1AP, TSSK4, FLAD1, LRRTM1, TAMALIN, AMMECR1, IZUMO2, OR52E4, CMA1, CCDC167, BHLHA15, OR4K2, FAM53C, ALDH1B1, DCANP1,
VPS36, GPAT2, MYL6B, POTEH, LPAR4, GTF2IRD1, CNBD2, AIFM3, GKN1, BPIFB6, VSTM1, C14orf93, KLK4, ZNF138, NDN, RNASE4, PCDHB7, GZMB, CEP250, PPHLN1, KIAA1614, MDC1, UPF3B, CNOT7, CFAP141,
C20orf144, MEIS3, FOXR1, PRKG2, OR1M1, ZNF638, UNC13C, ZNF789, ZNF514, MYL4, UAP1, VKORC1L1, CCNB1IP1, PSD2, DPRX, MRI1, ATM, ANKS1A, CCDC138, P2RX5, MMP28, CBLN4, ZNF320, CRYGA, OR2S2,
TLDC2, CDH13, SPHK2, MCAM, SEC16B, TSPAN18, HSD3B7, IGFL2, SLC35A5, AKAP11, MYL9, MAN2B2, LILRA5, STAT6, SMYD1, HECTD1, DUSP7, CCDC121, SFTPB, WNT10A, SLC9A4, ARID5A, ATP6V1G2, VPS37D, CRYBA1,
LANCL1, TJAP1, LEPR, DCUN1D4, POLR1D, CDH15, TTC7A, OR4K15, GDF9, BPI, HAO2, NTM, SYNPR, CALML4, UPK2, CCDC81, REM2, PRPH, GALNT13, SNTA1, ASB16, GAS2L2, TAB1, NSUN5, LAMC3,
GLMN, NKAIN1, S100A11, PCNX1, PBXIP1, LRCH4, RAB34, CLIC6, ODAD1, PRKD2, REM1, PRKD1, RNF157, GJB1, CCL7, SIGLEC9, FTMT, PRDX3, PIGU, COL10A1, LUZP1, CERS1, ODF2, IGLON5, PTOV1,
RMND5A, INSRR, PRPSAP1, PTRH2, FANCM, NHEJ1, BAG6, CCN4, KLHL18, VRK3, SPTBN5, HCK, DYSF, ALDH1A1, IRF9, TEX9, KRABD1, HEPACAM, RHOT1, ABRAXAS2, KRT82, VSIG4, LYSMD1, DLK2, C2orf68,
ARHGEF40, CLCC1, MAP3K3

Gene list: 21NT
Breast Invasive Ductal Carcinoma cell line (Cancer Dependency Map)
Link: https://depmap.org/portal/cell_line/ACH-002399
